PITX3 (paired like homeodomain 3)
Homo sapiens, ChEA3 tissue library, all tissues

Content: genes co-expressed with the factor in samples of this tissue

Co-expressed genes (300):
MYOD1, DBF4P1, STAC3, RP11-301M17.1, DMRT2, PMS1, CDH15, FITM1, ACTA1, RBMS1P1, CKM, SGCA, DENND10P1, MYLK2, TNNT1, SMTNL1, SYPL2, EBF3, CACNG1, MYOZ1, PYGM, SLN, KLHL38, ATP2A1, ANKRD23,
TMOD4, CASQ1, ASB10, TNNC2, TNNI2, MYBPC2, TNNT3, FHL3, LRRC14B, DHRS7C, SCN4A, MYADML2, AMPD1, MYBPC1, COX6A2, MYOG, ADSS1, C10orf71, IRX6, CA3, CACNA1S, ART1, HMGB1P39, TMEM38A, ENO3,
RPL3L, KLHL41, TRIM54, SRPK3, PPDPFL, SMTNL2, HJV, MYOT, PERM1, RYR1, MB, DUSP13B, FBP2, UCP3, TMEM52, TXLNB, MYH2, TCAP, SEMA6C, SMCO1, PEBP4, MYL1, ABC13-47488600E17.1, EN1, SRL,
MYF6, CORO6, NT5C1A, ACTN3, DPF3, SH3BGR, TRDN, MYOZ3, PGAM2, BMP2KL, JPH2, TPM2, APOBEC2, PROB1, COQ8A, AC019109.1, PLPP7, VGLL2, SHISA4, PDLIM3, RP5-1047A19.6, PRKAG3, RAPSN, PTGES3P1, LRRC39,
DUSP29, MYPN, TNNC1, ASB2, SYNPO2L, KLHL40, CALML6, PPP1R3C, STX4, PACSIN3, LRRC20, KCNJ12, RP1-152L7.8, AGL, JPH1, RPL7P3, YIPF7, CDK4, LMOD2, LDB3, TNNI1, GAMT, RP11-766F14.2, CLCN1, ALPK3,
OBSCN, STYXL2, SGCG, MAPK12, HSPB2-C11orf52, RP11-451G4.2, ASPHD1, RTN2, LMX1A, CHRND, FHL1, CAND2, ANKRD2, PPP1R3A, CAVIN4, BIN1, MYH1, PGM1, DCAF6, MUSTN1, SMYD1, TCEA3, MYL11, HSPB6, MYOM3,
XIRP2, FXYD1, EN2, ACTN2, MAMSTR, DES, USP13, SPEG, MSS51, PCDHB14, RBM24, MACROD1, PNRC2P1, THSD7B, NEB, YBX3, CHRNG, CSRP3, FYCO1, CKMT2, PFKFB1, MYOM1, ADPRHL1, UNC45B, CLIC5,
RPS26P52, CMYA5, SMPX, MYH7, PRDM12, GYS1, MYOM2, P2RX6, FBXO40, TBX1, SYNPO, RP11-446H18.1, LRRC2, NRAP, PFKM, PTP4A3, UBE2QL1, RP11-169L17.3, RP11-349N19.2, CACNB1, PARP11, CFL2, SLC25A4, ASB5, SVIL,
HTR3C, DYRK1B, SNTA1, SS18L1, ABRA, PKDCC, POPDC3, ASB15, PHKA1, C19orf47, STBD1, MTND2P16, IL17C, NTN5, MYL3, EPM2A, LBX1, CHCHD3P3, ARHGEF39, DUSP26, MYO18B, PPP1R1A, CAP2, KBTBD12, AP000436.4,
RAD23A, ANKRD53, ART3, PKIA, HOXC10, LDHD, KCNS3, TMEM143, CAV3, UCMA, HSPB8, WDR12, CNEP1R1, PPP2R3A, GRIP2, SIX1, KIF1C, ACHE, PIK3CA, CLTCL1, IDI2, GZF1, FGFR4, HSPB2, ABLIM2,
ZBTB47, ZNF665, CH17-260O16.1, TVP23C-CDRT4, CROCCP3, RP11-312J18.5, DVL1, GPC5, CSRNP2, HHATL, PPP1R11, ASB12, TBX15, PIANP, SYNM, HRC, GLRA2, GPD1L, KLHL31, PPP1R27, PPM1J, ATOH8, CHRNA10, GLI1, RP11-572F4.1,
FABP5P11, SSR4P1, FOXA2, GRIA3, FBXO10, CH17-472G23.4, CACNG6, POU3F2, ASB11, RP5-874C20.8, KLHL34, OPTN, RP11-5P18.10, TACC2, NMRK2, AC013461.1, TEAD4, NEDD8-MDP1, DDIT4L, CHCHD10, LMCD1, PRKACA, MYH7B, CYB5R1, ATP2A2
